GO0008589 regulation of smoothened signaling pathway
Homo sapiens, miEAA, miRWalk GO mature

microRNAs (31):
hsa-miR-130b-3p, hsa-let-7e-5p, hsa-miR-192-5p, hsa-miR-26b-5p, hsa-miR-148a-3p, hsa-miR-215-5p, hsa-miR-19b-1-5p, hsa-miR-1-3p, hsa-miR-100-5p, hsa-miR-1229-3p, hsa-miR-17-5p, hsa-miR-935, hsa-miR-324-3p, hsa-miR-34a-5p, hsa-miR-1301-3p, hsa-miR-484, hsa-miR-18a-5p, hsa-miR-375-3p, hsa-miR-16-5p, hsa-miR-103a-3p, hsa-miR-212-3p, hsa-miR-326, hsa-miR-615-3p, hsa-miR-324-5p, hsa-miR-125b-5p,
hsa-miR-186-5p, hsa-miR-181a-5p, hsa-miR-155-5p, hsa-miR-769-5p, hsa-miR-183-5p, hsa-miR-335-5p
